Disease: patterned macular dystrophy 1
Species: Mus musculus
Database: Alliance of Genome Resources disease annotations
Description: A patterned macular dystrophy characterized by bilateral accumulation of pigmented or yellowish material at the level of the retinal pigment epithelium in lesions that resemble the wings of a butterfly that has material basis in heterozygous mutation in the PRPH2 gene on chromosome 6p21.
Identifier: DOID:0060866
Synonyms: butterfly-shaped pigmentary maculary dystrophy 1; MDPT1
Parent terms: is a patterned macular dystrophy
Evidence codes: IEA electronic annotation; TAS traceable author statement

Associated genes (1):
- Prph2 (peripherin 2): implicated, TAS (Prph2<tm1.1Itl>) PMID:25001182; TAS (Prph2<tm4.1Itl>) PMID:31914632 | implicated via orthology, IEA based on PRPH2 (Hsa)
